# interleukin-1, type II, blocking receptor activity

Organism: Canis lupus familiaris
Source: Gene Ontology annotations
Aspect: molecular function
Evidence codes: IEA electronic annotation

Combining with interleukin-1 to initiate a change in cell activity by inhibiting the activity of type I interleukin receptors.

Genes annotated directly (1):
- IL1R2 (interleukin 1 receptor type 2): enables, IEA

Identifier: GO:0004910
Synonyms: IL-1 type II, blocking binding; IL-1 type II, blocking receptor; interleukin-1 blocking receptor activity; interleukin-1 type II receptor activity
Parent terms: is a interleukin-1 receptor activity
